Organism: Rattus norvegicus
Source: miEAA, GO Annotations indirect mature

microRNAs (1):
rno-miR-9a-5p

microRNA set: negative regulation of DNA damage checkpoint (GO:2000002)
